Organism: Canis lupus familiaris
Source: Gene Ontology annotations
Aspect: biological process
Evidence codes: IBA biological aspect of ancestor

Genes annotated directly (2):
- NTRK1 (neurotrophic receptor tyrosine kinase 1): involved in, IBA
- NTRK3 (neurotrophic receptor tyrosine kinase 3): involved in, IBA

Further genes annotated to more specific terms (19):
PLS1, KCNMA1, GABRB2, GRXCR1, MYO6, JAG2, PDZD7, CLRN2, TPRN, IFT88, USH1C, GABRA5, KCNQ1, WHRN, ATP8B1, MYO3B, TMEM132E, GABRB3, SLC4A7

GO term: mechanoreceptor differentiation
The process in which a relatively unspecialized cell acquires specialized features of a mechanoreceptor, a cell specialized to transduce mechanical stimuli and relay that information centrally in the nervous system.
Identifier: GO:0042490
Parent terms: is a neuron differentiation
Child terms with annotated genes: neuromast hair cell differentiation (1); inner ear receptor cell differentiation (18)
